integrin alpha9-beta1 complex
Sus scrofa, Gene Ontology annotations

An integrin complex that comprises one alpha9 subunit and one beta1 subunit.

Identifier: GO:0034679
Synonyms: alpha9-beta1 integrin complex
Parent terms: is a integrin complex
Aspect: cellular component
Evidence codes: IEA electronic annotation; ISS sequence or structural similarity

Genes annotated directly (1):
- ITGB1 (integrin subunit beta 1): part of, IEA; ISS
